Organism: Caenorhabditis elegans
Source: WormEnrichr library GO Cellular Component GeneRIF
Set type: genes linked to the term through PubMed papers that mention both

Genes (58):
aak-2, amph-1, arl-8, atg-9, cccp-1, ccm-3, cil-7, cla-1, dhc-1, dlk-1, dnc-1, ess-2, exc-7, exc-9, fcho-1, gop-1, hsp-1, ist-1, lin-2, lin-4, lrk-1, mec-12, nhx-2, nhx-5, par-1,
pbo-1, pkc-2, rab-10, rab-11.1, rab-3, rab-5, ral-1, rei-1, rpm-1, sam-4, sar-1, sec-10, sec-22, sep-1, sid-5, sma-10, sma-6, snt-1, sorf-1, sorf-2, tba-6, tbc-2, tom-1, unc-104, unc-108,
unc-13, unc-18, unc-23, unc-75, vps-33.1, vps-33.2, vps-34, vps-50

Gene set: early endosome (GO:0005769)
